# arteriovenous malformation

Organism: Homo sapiens
Source: Harmonizome dataset HPO Gene-Disease Associations
Set type: phenotype
Association: gene-phenotype associations by mapping disease genes to disease phenotypes
Measurement: association by data aggregation

An anomalous configuration of blood vessels that shunts arterial blood directly into veins by bypassing the capillary system. (Human Disease Ontology, DOID_11294)

Genes (40):
- VHL (von Hippel-Lindau tumor suppressor)
- FANCF (FA complementation group F)
- RAD51C (RAD51 paralog C)
- WNT5A (Wnt family member 5A)
- ENG (endoglin)
- FAT4 (FAT atypical cadherin 4)
- AKT1 (AKT serine/threonine kinase 1)
- COL3A1 (collagen type III alpha 1 chain)
- TEK (TEK receptor tyrosine kinase)
- SMAD4 (SMAD family member 4)
- BRCA2 (BRCA2 DNA repair associated)
- PTEN (phosphatase and tensin homolog)
- RBM8A (RNA binding motif protein 8A)
- BRIP1 (BRCA1 interacting DNA helicase 1)
- FANCE (FA complementation group E)
- NSDHL (NAD(P) dependent 3-beta-hydroxysteroid dehydrogenase NSDHL)
- GUSB (glucuronidase beta)
- MNX1 (motor neuron and pancreas homeobox 1)
- ERCC4 (ERCC excision repair 4, endonuclease catalytic subunit)
- FANCC (FA complementation group C)
- FANCG (FA complementation group G)
- FANCA (FA complementation group A)
- SLX4 (SLX4 structure-specific endonuclease subunit)
- ACVRL1 (activin A receptor like type 1)
- ROR2 (ROR family WNT receptor 2)
- FANCM (FA complementation group M)
- FANCL (FA complementation group L)
- PALB2 (partner and localizer of BRCA2)
- CCBE1 (collagen and calcium binding EGF domains 1)
- GDF2 (growth differentiation factor 2)
- FANCI (FA complementation group I)
- PIK3CA (phosphatidylinositol-4,5-bisphosphate 3-kinase catalytic subunit alpha)
- RASA1 (RAS p21 protein activator 1)
- CBS (cystathionine beta-synthase)
- ASXL1 (ASXL transcriptional regulator 1)
- FANCD2 (FA complementation group D2)
- FANCB (FA complementation group B)
- AGGF1 (angiogenic factor with G-patch and FHA domains 1)
- GNAQ (G protein subunit alpha q)
- RBM10 (RNA binding motif protein 10)

Link: http://compbio.charite.de/hpoweb/showterm?id=HP:0100026
